# structural constituent of postsynapse (GO:0099186)

Organism: Mus musculus
Source: miEAA, GO Annotations indirect mature

microRNAs (25):
mmu-miR-149-5p mmu-miR-5101 mmu-miR-223-3p mmu-miR-129-5p mmu-miR-448-3p mmu-miR-669f-3p mmu-miR-669h-3p mmu-miR-19b-3p mmu-miR-466f-3p mmu-miR-669j mmu-miR-669i mmu-miR-297c-5p mmu-miR-876-5p mmu-let-7b-5p mmu-miR-467f mmu-miR-199a-3p mmu-miR-24-3p mmu-miR-297a-5p mmu-miR-1897-5p mmu-miR-34b-5p mmu-miR-297b-5p mmu-miR-669k-3p mmu-miR-15a-5p mmu-miR-7b-5p mmu-miR-26a-5p
